RAVER1 (Homo sapiens): relations recorded in MSigDB transcription factor motif sets

RAVER1 has its expression controlled by AHR; E2F1; E2F4; ELK1; HSF1; NRF1; OR5I1; PBX1; RB1; SP1; TFDP1; TFDP2.